Organism: Homo sapiens
Source: miEAA, NPInter mature

microRNAs (1):
hsa-miR-1915-3p

microRNA set: FAM110D
